# Chorioretinitis

Organism: Homo sapiens
Source: Enrichr library Rare Diseases GeneRIF ARCHS4 Predictions
Set type: genes associated with a disease
Resource: https://www.ncbi.nlm.nih.gov/gene/about-generif

Genes (200):
PLEKHO1, EMILIN2, HCAR2, ZNFX1, RASSF5, TNFAIP8, SUSD6, ITGAX, MMP19, IRAK2, PIK3R5, NLRC5, LSP1, VAV1, SUN2, IL1RN, SLC2A6, NCF1B, TICAM1, NCF1C, SLAMF7, RELB, SERPINB2, EHD1, TRIM25,
ACOD1, CYTH1, LGALS9, THEMIS2, RHOG, SQOR, CD68, SELPLG, PILRA, GPR84, CSF2RB, SIGLEC1, CD274, CEBPB, IRF1, ELF4, PARP10, OGFR, TLR2, WAS, PIM3, NOD2, RIN3, KDM6B, WIPF1,
LILRA5, FGR, IFIT3, LCP2, HCLS1, OSCAR, BCL3, AQP9, TRAF1, ARHGAP45, CCL3L3, ABTB1, TAP1, RNF19B, CD53, HLA-B, SLC15A3, NFKB1, PLAUR, LITAF, ACSL1, STX11, APOBR, TNF, TNIP1,
ADA2, TMEM127, PARP12, DPEP2, MYO9B, NINJ1, C5AR1, TYMP, PIK3AP1, MOB3C, AKNA, MYO1F, IL15RA, SOCS3, SIGLEC9, ITGAL, TLR8, UNC93B1, TOM1, LILRB4, SPI1, IL27, LAPTM5, HELZ2, ADAM8,
CORO1A, IL1B, MX2, LILRA6, PPP1R18, CDC42SE1, ICAM1, LYN, ADORA2A, IER3, TNFRSF14, TGFB1, SMAP2, MGAT1, IFIH1, GMIP, CD40, PTGS2, CCR5, IL6R, SRC, RHBDF2, AMPD3, APOL6, CCR1,
OASL, PTAFR, CLEC4E, GPSM3, GRAMD1A, SBNO2, FCGRT, VASP, PRKCD, ARRB2, GBP2, SECTM1, ELL, MYO1G, CASP5, IL10RA, PLEKHO2, IRF7, LILRB1, RPS6KA1, TYROBP, ADGRE2, MSC, RUNX3, TCIRG1,
HLA-A, LILRB2, LACTB, DHX58, CD4, EPSTI1, CXCL3, MAPKAPK2, ISG20, NCF2, ADGRE5, AOAH, ZC3H12A, LRRC25, FMNL1, SIRPA, MAN2B1, SOCS1, TNIP3, NFAM1, VSIR, HLA-E, NCF1, LILRB3, ARAP1,
SLC43A2, CYTH4, TNFAIP2, CTSS, ARHGAP27, CCRL2, SOD2, PFKFB3, NFKB2, OAS2, AP5B1, PML, IRF5, TNFRSF1B, HCK, ARHGAP30, IFNGR2, LCP1, GPR132, EFHD2, IRF9, NIPAL4, STK40, CMPK2, STAT6
